Organism: Homo sapiens
Source: Enrichr library GWAS Catalog 2025
Set type: genes mapped to variants associated with a trait
Resource: https://www.ebi.ac.uk/gwas

Genes (12):
CYP1A1 ARID3B CLK3 COQ8B GCKR AHR ITPKC SNRPA NUMBL CYP2A6 MIA EDC3

Set: CAFFEINE METABOLISM (PLASMA PARAXANTHINE TO CAFFEINE RATIO)
